# endonucleolytic cleavage of tricistronic rRNA transcript (SSU-rRNA, 5.8S rRNA, LSU-rRNA)

Organism: Saccharomyces cerevisiae S288C
Source: Gene Ontology annotations
Aspect: biological process
Evidence codes: IBA biological aspect of ancestor; IMP mutant phenotype

Endonucleolytic cleavage of a pre-rRNA molecule originally produced as a tricistronic rRNA transcript that contains the Small SubUnit (SSU) rRNA, the 5.8S rRNA, and the Large SubUnit (LSU) rRNA, in that order, from 5' to 3' along the primary transcript. Primary ribosomal RNA transcripts with three genes, in this order, are produced in the nuclei of many eukaryotic species, including S. cerevisiae.

Genes annotated directly (3):
- BMS1 (GTPase BMS1): involved in, IBA
- RPS27B (40S ribosomal protein eS27 RPS27B): involved in, IMP PMID:9271380
- TSR1 (small subunit rRNA maturation protein TSR1): involved in, IBA

Further genes annotated to more specific terms (60):
SAS10 NOP14 ENP1 KRR1 BUD21 SNR17B RPS21A RRP5 PWP2 RPL17A NOP19 UTP23 MPP10 ESF2 LAS1 SNR10 TOM1 SNR17A RRS1 DBP8 RRP9 UTP6 DIP2 RPS0B RPL37A
RPS18A BRX1 POP1 UTP7 CDC4 ROK1 NOC4 UTP11 PNO1 FCF2 LOC1 UTP10 MRD1 FCF1 DBP3 UTP14 NOP58 BUD23 UTP18 LCP5 RPS0A UTP20 UTP13 RPL17B RCL1
DBP7 RPL37B NOP9 RPS21B GRC3 RAT1 RAI1 EMG1 KRI1 RPS18B

Identifier: GO:0000479
Parent terms: is a rRNA processing
Child terms with annotated genes: endonucleolytic cleavage in ITS1 to separate SSU-rRNA from 5.8S rRNA and LSU-rRNA from tricistronic rRNA transcript (SSU-rRNA, 5.8S rRNA, LSU-rRNA) (48); cleavage in ITS2 between 5.8S rRNA and LSU-rRNA of tricistronic rRNA transcript (SSU-rRNA, 5.8S rRNA, LSU-rRNA) (9); endonucleolytic cleavage to generate mature 3'-end of SSU-rRNA from (SSU-rRNA, 5.8S rRNA, LSU-rRNA) (5); endonucleolytic cleavage in ITS1 upstream of 5.8S rRNA from tricistronic rRNA transcript (SSU-rRNA, 5.8S rRNA, LSU-rRNA) (4); endonucleolytic cleavage to generate mature 5'-end of SSU-rRNA from (SSU-rRNA, 5.8S rRNA, LSU-rRNA) (37); endonucleolytic cleavage in 5'-ETS of tricistronic rRNA transcript (SSU-rRNA, 5.8S rRNA, LSU-rRNA) (35)
